# nuclear pore outer ring

Organism: Arabidopsis thaliana
Source: Gene Ontology annotations
Aspect: cellular component
Evidence codes: IBA biological aspect of ancestor

A subcomplex of the nuclear pore complex (NPC) that forms the outer rings of the core scaffold, a lattice-like structure that gives the NPC its shape and strength. In S. cerevisiae, the two outer rings each contain multiple copies of the following proteins: Nup133p, Nup120p, Nup145Cp, Nup85p, Nup84p, Seh1p, and Sec13p. In vertebrates, the two outer rings each contain multiple copies of the following proteins: Nup133, Nup160, Nup96, Nup75, Nup107, Seh1, Sec13, Nup43, Nup37, and ALADIN. Components are arranged in 8-fold symmetrical 'spokes' around the central transport channel. A single 'spoke', can be isolated and is sometimes referred to as the Nup84 complex (S. cerevisiae) or the Nup107-160 complex (vertebrates).

Genes annotated directly: part of, IBA (7):
AT4G30840, AT3G01340, AT3G14120, AT2G30050, AT4G32910, AT2G05120, SEH1H

Identifier: GO:0031080
Synonyms: Nup107-120 complex; Nup107-160 complex; Nup84 complex
Parent terms: is a nuclear protein-containing complex; part of nuclear pore
